Gene set: ccdc22
Species: Homo sapiens
Database: Harmonizome dataset GeneRIF Biological Term Annotations
Description: coiled-coil domain containing 22. This gene encodes a protein containing a coiled-coil domain. The encoded protein functions in the regulation of NF-kB (nuclear factor kappa-light-chain-enhancer of activated B cells) by interacting with COMMD (copper metabolism Murr1 domain-containing) proteins. The mouse orthologous protein has been shown to bind copines, which are calcium-dependent, membrane-binding proteins that may function in calcium signaling. This human gene has been identified as a novel candidate gene for syndromic X-linked intellectual disability. [provided by RefSeq, Aug 2013] (NCBI Entrez Gene Database, 28952)
Set type: biological term
Association: gene-biological term associations from literature-supported statements describing functions of genes
Measurement: association by literature curation

Genes (3):
NFKBIA, CCDC22, NFKB1
